# deacetylase activity

Organism: Xenopus laevis
Source: Gene Ontology annotations
Aspect: molecular function
Evidence codes: IEA electronic annotation

Catalysis of the hydrolysis of an acetyl group from a substrate molecule.

Genes annotated directly: enables, IEA (5):
hdac6.L, ndst1.L, ndst1.S, ndst2.L, ndst4.S

Further genes annotated to more specific terms (22):
hdac2.S, amdhd2.L, hdac5.S, hdac9.S, hdac4.L, sirt6.L, sirt1.L, hdac7.S, sirt6.S, hdac4.S, sirt7.L, hdac2.L, hdac8.L, pigl.L, hdac1.L, hdac3.S, macrod2.S, sirt1.S, hdac7.L, hdac5.L, hdac9.L, hdac1.S

Identifier: GO:0019213
Parent terms: is a deacylase activity
Child terms with annotated genes: N-acetylglucosaminylphosphatidylinositol deacetylase activity (1); N-acetylglucosamine-6-phosphate deacetylase activity (1); protein lysine deacetylase activity (20); O-acetyl-ADP-ribose deacetylase activity (1); heparan sulfate N-deacetylase activity (1)
